BCDIN3D (Homo sapiens): relations recorded in curated interaction databases

BCDIN3D interacts with ACACB (BioGRID) [PMID 33961781]; CUL3 (IntAct/BioGRID) [PMID 21145461]; DDX39A (BioGRID) [PMID 32393512]; ELAVL1 (BioGRID) [PMID 19322201]; RELL2 (BioGRID) [PMID 33961781]; SIX2 (IntAct/BioGRID) [PMID 28514442, 33961781]; SOX2 (BioGRID) [PMID 34732716]; ZFP2 (IntAct/BioGRID) [PMID 25416956].